Organism: Mus musculus
Source: Rat Genome Database disease ontology annotations
Evidence codes: EXP inferred from experiment; ISO sequence orthology

Genes annotated directly (51):
- Fgf2 (fibroblast growth factor 2): ISO from CTD PMID:15878867
- Esr1 (estrogen receptor 1 (alpha)): ISO from CTD PMID:15639718; ISO PMID:17659810
- Eid1 (EP300 interacting inhibitor of differentiation 1): ISO from CTD PMID:15920167
- Bap1 (Brca1 associated protein 1): ISO from ClinVar; ISO from CTD PMID:21642991
- Pdgfc (platelet-derived growth factor, C polypeptide): ISO from CTD PMID:15920167
- Ppp1r14a (protein phosphatase 1, regulatory inhibitor subunit 14A): ISO from CTD PMID:18835652
- Pdgfa (platelet derived growth factor, alpha): ISO from CTD PMID:11415934
- Hps1 (HPS1, biogenesis of lysosomal organelles complex 3 subunit 1): ISO from ClinVar PMID:25741868
- Gstm1 (glutathione S-transferase, mu 1): ISO from CTD PMID:17290392
- Spp1 (secreted phosphoprotein 1): ISO from CTD PMID:16221779
- Itln1 (intelectin 1 (galactofuranose binding)): ISO from CTD PMID:15777968
- Apc (APC, WNT signaling pathway regulator): ISO from CTD PMID:17659810
- Adnp (activity-dependent neuroprotective protein): ISO from ClinVar PMID:25741868
- Cdh1 (cadherin 1): ISO from CTD PMID:15639718
- Egfr (epidermal growth factor receptor): ISO from CTD PMID:21787763
- Cdkn1b (cyclin dependent kinase inhibitor 1B): ISO from CTD PMID:18301454
- Muc1 (mucin 1, transmembrane): ISO from CTD PMID:18454162
- Jmjd6 (jumonji domain containing 6): ISO from CTD PMID:30619488
- Birc3 (baculoviral IAP repeat-containing 3): ameliorates, ISO PMID:31964418
- Gsn (gelsolin): ISO from CTD PMID:15920167
- Xiap (X-linked inhibitor of apoptosis): ameliorates, ISO PMID:31964418
- Cdkn2b (cyclin dependent kinase inhibitor 2B): ISO PMID:20065947
- Egr1 (early growth response 1): ISO from CTD PMID:15878867
- Gdf10 (growth differentiation factor 10): ISO from CTD PMID:18949431
- Rassf1 (Ras association (RalGDS/AF-6) domain family member 1): ISO from CTD PMID:12082623
- Dnajc13 (DnaJ heat shock protein family (Hsp40) member C13): ISO from ClinVar PMID:25741868
- Tnc (tenascin C): ISO PMID:16928692 | disease progression, ISO PMID:12605648
- Mtor (mechanistic target of rapamycin kinase): ISO from CTD PMID:21358348
- Syk (spleen tyrosine kinase): ISO from CTD PMID:17659810
- Myo18b (myosin XVIIIb): ISO from CTD PMID:17294804
- Msln (mesothelin): ISO from CTD PMID:11751476; ISO PMID:17785569; ISO PMID:18505465
- Nme2 (NME/NM23 nucleoside diphosphate kinase 2): ISO from CTD PMID:15920167
- Puf60 (poly-U binding splicing factor 60): ISO from CTD PMID:21435101
- Xrcc1 (X-ray repair complementing 1): ISO from CTD PMID:16564556
- Fgf1 (fibroblast growth factor 1): ISO from CTD PMID:15878867
- Dio2 (deiodinase, iodothyronine, type II): ISO from CTD PMID:11425850
- Nf2 (neurofibromin 2): ISO from ClinVar; ISO from CTD PMID:12136076
- Ephx1 (epoxide hydrolase 1, microsomal): ISO PMID:16697254
- Sod2 (superoxide dismutase 2, mitochondrial): ISO from CTD PMID:11283936
- Trp53 (transformation related protein 53): EXP from CTD PMID:12151629; ISO from ClinVar
- Slc6a20b (solute carrier family 6 (neurotransmitter transporter), member 20B): ISO from CTD PMID:17659810
- Xrcc3 (X-ray repair complementing 3): ISO from CTD PMID:16564556
- Pgr (progesterone receptor): ISO from CTD PMID:15639718
- Fhit (fragile histidine triad gene): ISO from CTD PMID:14569398
- Cat (catalase): ISO from CTD PMID:11283936
- Birc5 (baculoviral IAP repeat-containing 5): exacerbates, ISO PMID:31964418
- Txnrd1 (thioredoxin reductase 1): ISO from CTD PMID:17316382
- Gpc3 (glypican 3): ISO from CTD PMID:10656689
- Ifng (interferon gamma): ISO from CTD PMID:12768194
- Cdkn2a (cyclin dependent kinase inhibitor 2A): ISO from CTD PMID:18379362; ISO PMID:20065947
- Ext2 (exostosin glycosyltransferase 2): ISO from ClinVar PMID:25741868

Genes annotated directly: ISO from ClinVar (196):
Abcb10, Aco1, Adss2, Agfg1, Ankib1, Ankmy1, Ankrd55, Ap5z1, Arhgap17, Arhgap40, Arih1, Art3, Atp23, Atp5me, Atp5po, Atp6v0a1, Atxn7l2, B4galt4, Bbs4, Bcl10, Bcl9, Bnip2, Braf, Brd8, C1s1,
Calr, Capn3, Card11, Carmil1, Ccdc93, Cdc123, Cdc42bpb, Cdc6, Cdca8, Cfap418, Clstn1, Cnot12, Cops7a, Cpne7, Cuedc2, Cux1, Cxcr1, Dapk1, Dapk2, Ddx54, Decr2, Dgcr8, Dmac2, Dnah3, Dnaja3,
Dnali1, Dock5, Dok5, Dpy19l1, Dusp22, E2f4, Efemp1, Efr3a, Elovl5, Emc9, Eps15l1, Eps8l1, Extl1, Fhod3, Gcc2, Glod4, Gmps, Gnpda1, Grik2, Gtf3a, Hells, Hibch, Hsd3b7, Id4, Ifrd2,
Ing5, Ints3, Itpa, Itpr3, Jag1, Kcnt2, Kpna2, Krt222, Lcmt1, Lmntd2, Lmo4, Man1b1, Map3k6, Mast2, Matr3, Mbd1, Mgat4b, Mia3, Mink1, Mpp3, Mthfd1l, Myl7, Myo10, Myo15a, Nasp,
Nbr1, Ncbp3, Ndc1, Nfic, Ninl, Nphp4, Nsun2, Nup160, Obscn, Pidd1, Pkm, Pla2r1, Pom121, Ppm1j, Ppp1r7, Ppp2r5d, Prpf19, Ptgir, Ptov1, Ptp4a2, Qtrt2, Rab24, Rad21, Ranbp3, Raver1,
Rbfox2, Rbm19, Rcc2, Rdh13, Rfc4, Rhbdd2, Rnf112, Rnf167, Rps6kb2, Sae1, Sardh, Scrib, Sec24b, Sirt6, Ska3, Slc12a2, Slc12a9, Slc39a13, Smurf2, Snd1, Sntb2, Snx17, Spen, Srebf1, Srsf1,
Stat1, Stat6, Stc1, Stradb, Sympk, Syne1, Synpo, Taf1, Tcirg1, Tenm2, Tenm3, Terf2, Tm7sf2, Tmem176b, Tmem184b, Tmf1, Tmsb4x, Tnik, Tomm20, Tomm34, Top3a, Trio, Trmt1l, Trp53bp2, Trp73,
Trpv1, Trub2, Uba7, Ubap2, Ube2c, Unc13d, Unc50, Unkl, Ush2a, Usp36, Usp5, Vps13c, Washc4, Xaf1, Xirp1, Xkr4, Yrdc, Zbtb46, Zdhhc17, Zfp821, Zfp846

Further genes annotated to more specific terms (125):
Acvr1b Ada Adamts2 Ago1 Ago2 Anxa2 Apoa1 Bcl2 Birc7 C9 Calb2 Ccl27a Ccl3 Ccl5 Ccl7 Ccl9 Ccne2 Cd40 Cdh5 Cdk6 Cdkn1a Cfap45 Chrna7 Cldn10 Cldn15
Cldn4 Cldn5 Cldn8 Clec11a Col12a1 Copg1 Csf1 Csf1r Ctnnb1 Cxcl12 Cxcl13 Cxcl15 Cxcl9 Ddx3x Ddx51 Emx2 Enox2 Ezh2 F9 Fgd6 Fgf18 Fgf9 Fn1 Fth1 Gpr27
Gpr37 Hdac4 Heph Hgf Htra1 Icam2 Igf2bp3 Il12b Il1a Il2ra Il3 Il4 Il6 Il7r Ilk Kat5 Kdm6a Kit Lats1 Lats2 Limch1 Lta Mcam Mdk Mecom
Met Mif Mir125a Mir126a Mir192 Mir193a Mir200b Mir32 Mir484 Mlana Mlh1 Mtmr4 Nanos1 Nat2 Ncoa2 Ngf Osmr Parp1 Pdpn Pllp Ptprf Pycard Raf1 Rxra Ryr2
S100b Sdc1 Sema4f Serpina4-ps1 Setd2 Setdb1 Sf3b1 Shbg Slc22a5 Slc2a1 Slc7a5 Smarca2 Smo Tbl1xr1 Tfdp2 Tgfb2 Tnfrsf8 Traf7 Trf Txn1 Ulk2 Vim Wnt3 Wt1 Wwc1

Disease: Mesothelioma
A tumor derived from mesothelial tissue (peritoneum, pleura, pericardium). It appears as broad sheets of cells, with some regions containing spindle-shaped, sarcoma-like cells and other regions showing adenomatous patterns. Pleural mesotheliomas have been linked to exposure to asbestos. (Dorland, 27th ed)
Identifier: DOID:9003566
Synonyms: Mesotheliomas
Parent terms: is a adenoma; is a Mesothelial Neoplasms
Child terms with annotated genes: malignant mesothelioma (142); benign mesothelioma (1)
